Organism: Saccharomyces cerevisiae S288C
Source: Gene Ontology annotations
Aspect: molecular function
Evidence codes: IC inferred by curator; IDA direct assay; IGI genetic interaction; IMP mutant phenotype

Genes annotated directly (12):
- CDC40 (Cdc40p): contributes to, IMP PMID:10999606
- CEF1 (Cef1p): contributes to, IMP PMID:22408182
- PRP16 (DEAH-box RNA helicase PRP16): contributes to, IMP PMID:1825134
- PRP18 (mRNA splicing protein PRP18): contributes to, IDA PMID:12212850; IGI with PRP8 PMID:17626844
- PRP22 (DEAH-box ATP-dependent RNA helicase PRP22): contributes to, IDA PMID:12212850; IMP PMID:9524130
- PRP45 (mRNA splicing protein PRP45): contributes to, IC PMID:12554883
- PRP8 (U4/U6-U5 snRNP complex subunit PRP8): contributes to, IMP PMID:17626844
- SLU7 (mRNA splicing protein SLU7): contributes to, IDA PMID:12212850
- SNR7-L (ncRNA): contributes to, IMP PMID:9430647
- SNR7-S (ncRNA): contributes to, IMP PMID:9430647
- SYF1 (mRNA splicing protein SYF1): contributes to, IC PMID:11105756
- SYF2 (Syf2p): contributes to, IC PMID:11105756

GO term: second spliceosomal transesterification activity
Catalysis of the second transesterification reaction of spliceosomal mRNA splicing. Ligation of the two exons occurs via a transesterification reaction where the free 3'-hydroxyl group of the 5' exon is the nucleophile attacking the 3' splice site. Non-expressed sequences are now detached from the exons. In cis splicing, the intron is in a lariat structure.
Identifier: GO:0000386
Parent terms: is a catalytic activity, acting on RNA
